# L-valine biosynthetic process

Organism: Candida albicans SC5314
Source: Gene Ontology annotations
Aspect: biological process
Evidence codes: IBA biological aspect of ancestor; IEA electronic annotation; IMP mutant phenotype

The chemical reactions and pathways resulting in the formation of valine, 2-amino-3-methylbutanoic acid.

Genes annotated directly (5):
- BAT21 (branched-chain-amino-acid transaminase): acts upstream of or within, IEA
- ILV3 (dihydroxy-acid dehydratase): acts upstream of or within, IEA
- ILV2 (acetolactate synthase catalytic subunit): acts upstream of or within, IMP PMID:20019084; IEA | involved in, IBA
- ILV5 (ketol-acid reductoisomerase): involved in, IBA
- ILV1 (threonine ammonia-lyase): acts upstream of or within, IMP PMID:20019084

Identifier: GO:0009099
Synonyms: valine anabolism; valine biosynthesis; valine formation; valine synthesis
Parent terms: is a pyruvate family amino acid biosynthetic process; is a branched-chain amino acid biosynthetic process
